Relations of Homo sapiens GCKR in curated interaction databases, through Pathway Commons

GCKR interacts with CDKN1A (IntAct/BioGRID) [PMID 21988832]; CFTR (IntAct) [PMID 35156780]; DNHD1 (BioGRID) [PMID 33961781]; EP300 (BioGRID) [PMID 26620281]; GCK (IntAct/BioGRID/HPRD) [PMID 9000692, 10601273, 11522786, 22038520, 26620281, 32296183]; HNF1A (BIND) [PMID 14988562]; HNF4A (BIND) [PMID 14988562]; SIRT2 (BioGRID) [PMID 26620281]; TRAF2 (BioGRID) [PMID 12591926].